# omega-hydroxylase p450 pathway

Organism: Homo sapiens
Source: Harmonizome dataset GO Biological Process Annotations 2015
Set type: biological process

The chemical reactions and pathways by which arachidonic acid is converted to other compounds initially by omega-hydroxylation. (Gene Ontology, GO_0097267)

Genes (9):
- CYP1A1 (cytochrome P450 family 1 subfamily A member 1)
- CYP1A2 (cytochrome P450 family 1 subfamily A member 2)
- CYP1B1 (cytochrome P450 family 1 subfamily B member 1)
- CYP2C19 (cytochrome P450 family 2 subfamily C member 19)
- CYP2C8 (cytochrome P450 family 2 subfamily C member 8)
- CYP2C9 (cytochrome P450 family 2 subfamily C member 9)
- CYP2U1 (cytochrome P450 family 2 subfamily U member 1)
- CYP4A11 (cytochrome P450 family 4 subfamily A member 11)
- CYP4F2 (cytochrome P450 family 4 subfamily F member 2)

Link: http://amigo.geneontology.org/amigo/term/GO:0097267
